primary ciliary dyskinesia 9
Rattus norvegicus, Rat Genome Database disease ontology annotations

A primary ciliary dyskinesia that is characterized by autosomal recessive inheritance with outer dynein arm defect, neonatal respiratory distress, sinusitis, otitis, bronchiectasis, and variable occurence of laterality defects and has material basis in homozygous mutation in the DNAI2 gene on chromosome 17q25.

Identifier: DOID:0110622
Synonyms: CILD9; DNAI2-RELATED CONDITION; primary ciliary dyskinesia 9, with or without situs inversus
Parent terms: is a primary ciliary dyskinesia
Evidence codes: ISO sequence orthology

Genes annotated directly (11):
- Dnaaf19 (dynein axonemal assembly factor 19): ISO from ClinVar PMID:22581229
- Drc2 (dynein regulatory complex subunit 2): ISO from ClinVar PMID:23991085
- Dnah5 (dynein, axonemal, heavy chain 5): ISO from ClinVar PMID:11788826
- Dnaaf11 (dynein axonemal assembly factor 11): ISO from ClinVar PMID:25741868
- Ccdc39 (coiled-coil domain 39 molecular ruler complex subunit): ISO from ClinVar PMID:16199547
- Dnaaf1 (dynein, axonemal, assembly factor 1): ISO from ClinVar PMID:19944400
- Ofd1 (Ofd1 centriole and centriolar satellite protein): ISO from ClinVar PMID:16783569
- Dnai2 (dynein, axonemal, intermediate chain 2): ISO from CTD; ISO from OMIM; ISO from ClinVar PMID:18950741
- Cftr (CF transmembrane conductance regulator): ISO from ClinVar PMID:10103316
- Rsph4a (radial spoke head component 4A): ISO from ClinVar PMID:19200523
- Dnah11 (dynein, axonemal, heavy chain 11): ISO from ClinVar PMID:16199547
